E_b_m, Blood
Homo sapiens, singleCellBase

Papers: Somatic mutations and cell identity linked by Genotyping of Transcriptomes
Tissue: Blood

Markers, PMID 31270458 (2):
- CLC (Charcot-Leyden crystal galectin)
- HDC (histidine decarboxylase)
